NUDT13 (Homo sapiens): relations recorded in curated interaction databases

NUDT13 interacts with CPT2 (BioGRID) [PMID 33961781]; HARS2 (BioGRID) [PMID 33961781]; ICAM1 (IntAct/BioGRID) [PMID 28514442, 33961781]; IVD (BioGRID) [PMID 26186194, 33961781]; MCCC1 (BioGRID) [PMID 33961781]; MRRF (BioGRID) [PMID 33961781]; OXSM (BioGRID) [PMID 33961781]; PDCD6 (BioGRID) [PMID 26344197]; PLPBP (BioGRID) [PMID 33961781]; RBM39 (BioGRID) [PMID 28302793]; RPL36AL (BioGRID) [PMID 33961781]; SEC31A (BioGRID) [PMID 26344197]; SPRTN (BioGRID) [PMID 33567341]; SPRYD4 (BioGRID) [PMID 33961781].